Gene set: Meningoencephalitis
Species: Homo sapiens
Database: Enrichr library Jensen DISEASES
Set type: genes associated with a disease
Resource: http://diseases.jensenlab.org/

Genes (13):
ALB ALG11 CARD9 CCL5 CD4 CD40LG CD79A CD8A FLYWCH1 HSD11B2 NLE1 POU2F1 SPIN4
